microRNA set: GO0015871 choline transport
Species: Mus musculus
Database: miEAA, miRWalk GO mature

microRNAs (4):
mmu-miR-149-5p, mmu-miR-9-5p, mmu-miR-19b-3p, mmu-let-7b-5p
